hmc1
Homo sapiens, Harmonizome dataset HPA Cell Line Gene Expression Profiles

Human mast cell line. (BRENDA Tissue and Enzyme Source Ontology, BTO_0001669)

Set type: cell line
Association: gene-cell line associations by differential expression of gene across cell lines
Measurement: gene expression by RNA-seq

High expression (1212):
SLC18A2, SOS1, GLO1, PEAK3, LIN54, POLB, TLDC2, TIMM8A, NPIPA8, CCDC30, NAGA, ALS2, TP53RK, SLC45A3, PNPLA7, PRDM10, ATP6V0A2, SLC39A11, ARHGAP18, MMP25, NDST2, ASCC2, CTNS, GLA, RHOG,
C8G, CAPN12, GDF11, U2AF1L4, PRKX, ANGPTL6, ITGB1BP2, PLPP1, TPST2, PAFAH2, NUTM2A, FHOD1, LAT, SLC2A6, MTMR3, IL9R, LIMS1, ZNF789, DBI, STK11IP, NPIPA7, MAML1, FOXJ2, CAPZB, NUTM2E,
MAX, SMYD3, EEF2K, NEK6, KRT222, SEPHS2, ZNF648, GMIP, CHRNE, NPIPA5, COQ2, ARHGAP33, ASMTL, GNS, ESYT1, ITM2B, ZBTB48, CHRM5, L3MBTL3, PTAFR, RPS6KA5, RANBP10, AKAP13, COPS4, FNIP1,
NUTM2D, PIK3CB, NUTM2B, ATG16L2, ACTR3, PGPEP1, IKBKB, TPSAB1, LTC4S, TBC1D14, MBOAT7, KLHDC7B, MEIOC, RIN3, CMTR2, TTC31, SHKBP1, SLC17A7, LACC1, CD101, ADORA3, FUNDC1, C17orf107, NPIPA1, RAB4B,
STAG3, PPP1R9B, ZNF768, MOB1A, ACSL4, MRTFA, PDCL, MYOM1, SUSD6, HELQ, NECAP1, TIPE1, ADAMTS7, DIAPH1, MIDEAS, NMT2, GPR34, TMEM164, GRB2, ITGA2B, PHAF1, HTT, CLTCL1, ABCA7, EPHB1,
CAMK1, GTF3C5, CACNB4, GAL3ST2, BMPR1A, ATP6V0D1, C3orf80, FCHSD1, CCDC13, ATP8A2, MANBA, OSBPL3, FLT1, SLC28A3, CD164, ADORA2B, DOCK11, RRN3, CLSTN3, TRIM24, TDRD9, KIF17, PTGS1, PILRA, RNF144A,
FOSB, RGS14, NTRK1, MIER2, CCL2, NAA80, GNB5, ACADS, CYP17A1, RSAD2, C2CD2L, NFATC3, VAPA, TMEM106A, BCL6B, EDEM2, NPIPA2, M6PR, LIMS3, TMEM260, APEH, ARL6IP5, FAM209A, MSANTD1, DCUN1D3,
ELK4, STX4, LRCH1, CTC1, ZNF792, SCAMP2, CASS4, INPP5B, RGS10, NDEL1, BMP2K, PHACTR4, ADCY7, NEU4, RNASEK, C3AR1, CCDC116, KIRREL2, RELL2, SMIM3, ITGAX, ZZEF1, EXOC3, ABCC4, ITGAL,
DAPK2, RPP38-DT, STXBP5, ACSM3, MBD6, KIT, HDAC6, SEMA7A, SAMD14, FHAD1, ADGRD1, NPIPA3, FYRD1, C5orf22, HDC, PTPN6, RGS19, THUMPD1, TOGARAM2, IL18BP, RNF125, STXBP2, ARMC8, CCDC144NL, CCDC88B,
TLN1, ARRB2, SLC11A2, SUN2, KIAA0232, AP1G1, HYAL3, TEP1, FCER1G, VASP, GATAD1, CALB2, HS6ST1, MADD, NHLRC4, MAN2B2, TADA3, CD55, IGLON5, SLC24A3, RYR3, GMPR, TNFSF9, COL9A2, ANGPT2,
SEMA6B, TMED8, IL33R, GHDC, TNFSF10, PRR22, MYO9B, GPAT4, BTK, PFN1, ZNRF1, SEMA4D, SYT5, DLG4, ITGAM, APOBR, IGFBP2, SOCS1, POLR2A, GIPR, C1RL, UBA7, ALOX5AP, PLD3, ADAMTS8,
LRCH4, MGAT5, KREMEN2, RFLNB, MAPK6, CD47, PRMT2IP, LRPAP1, ELF1, KIFC3, OTULINL, PIM1, DNAJB14, KCNG3, ST3GAL2, GFOD1, SHISA7, CAP1, PROCR, CMIP, CACNA2D4, PAQR5, NOMO1, SRRT, ARPC2,
TMEM236, RFX2, USP15, NOMO2, CD226, FECH, RNF11, ATP2C1, AKAP17A, EXD3, TTC7B, ACVR1B, NME9, TFR2, ALDH16A1, CTNNBL1, YPEL4, FOXRED2, RAPGEF2, LGALS9, SMCR8, PDE4A, PRKAB1, TTC38, CFAP251,
HSD17B4, MOB3A, RNF130, PIK3R6, BTBD9, NFKBID, WDR36, DROSHA, LPAR2, TBC1D9B, PDXDC1, SLC45A4, RELT, KCNIP2, MITF, HPS1, MAN2B1, NUP58, CPPED1, ZNF274, SYCP2L, PALM2AKAP2, SELENON, TRERF1, FBLN2,
KMT2B, RTEL1-TNFRSF6B, STAT6, VCPIP1, ENPP3, HHAT, CNST, DNAH8, SSH1, ZFYVE1, CSF2RB, TMEM63A, MICALL2, RP2, SNAP23, ARL15, TMEM102, USB1, CSK, ARSA, CALCOCO2, TRANK1, PACSIN2, HPD, CYB5R4,
SCYL2, IPCEF1, STAC3, GAPVD1, ANKRD44, SMAP2, ARHGEF6, RABGGTA, IL18R1, TPP1, TNF, RNASEL, BNIP3L, UQCRC2, GALC, EFHC2, CARD9, DENND4B, CD160, CYB561D1, ARL8A, ST8SIA6, TNNT1, CTTNBP2, TIMP1,
MARCHF2, EDARADD, BAX, SH3BGRL, PARD6G, RNF167, C3orf62, NIN, BET1L, CYB561D2, CIC, CYTH4, SCUBE1, FURIN, SLC60A2, IL1B, PSTPIP2, MAPKAPK2, SDS, LYN, PLA2G6, CT45A3, RMC1, AP1G2, RINL,
ADGRE2, SLC39A3, MTMR6, CCDC62, CHFR, OPA3, ABHD6, MAGEA4, ARPC4-TTLL3, MSRA, PRCP, LPIN1, PLCB2, FERMT3, IL7, ARHGAP25, UBASH3B, PCSK7, TAOK3, LEO1, GPX1, IGFLR1, RENBP, NUDT18, SIGLEC5,
TEC, NOXRED1, PINLYP, CD37, PAFAH1B1, SLC9A5, IFT57, GCNA, LAPTM5, ZNF267, ALOX15, SLC12A6, SRRM2, CHN2, ZNF490, TAL1, ARAP1, SLC25A41, TBL1X, CTR9, RBL2, PLIN2, ARHGAP9, UBE2F-SCLY, IQGAP2,
STK4, FNIP2, RGS9BP, ZNF800, ZNF852, DAZAP2, TRAPPC2, KCNN1, CDK15, CD82, CYRIA, NCF1, CYLD, DRC8, TANGO2, GZMM, CAMTA2, LPCAT2, KIF13B, SH2B3, RPS6KA1, FMO5, ATOSB, NOTCH1, ERG,
LRRC4B, MON1B, STAT5B, PYGL, BMAL1, R3HDM2, DAPK1, GNA15, MYD88, NRIP3, CREB3L2, CHST12, CRTC3, SIGLEC14, B3GNT8, HSD3B7, EBI3, MORC3, NLK, PRF1, SPART, GPATCH2L, EPS15, LGALS8, SIRPB1,
EGR3, CAPG, ATXN7L3, VCF1, NTNG2, EFCAB14, ARHGEF1, WSB1, FOXN2, KSR1, ANKRD13D, ANPEP, APH1B, RILP, ANKRD55, SORBS1, CATSPERG, DHRS4, OTOA, IKBKG, MPZL3, MEIOB, CLN8, CARMIL3, SLC6A6,
PRR5L, MTMR14, RRM2B, CRYGS, HLA-DRB5, AHRR, OSTF1, ASIC4, NOD2, TIPE2, FAM209B, FES, PPM1H, TMC8, LYPLA1, TRPV2, PDLIM7, CRNKL1, ENDOD1, CARD8, SKAP2, CFAP210, CASQ1, ATP8B4, CAMLG,
RUNDC3A, FNBP1, GPR4, TMPPE, KCNK6, IDS, AIFM3, CCNA1, MARCHF8, FCRLB, SCPEP1, MAGEA1, STYK1, ERMAP, GRIPAP1, PLEKHF2, BMF, GPR35, MGME1, SYNGR3, JAML, ROPN1L, ANKRD33B, DOK1, PRG2,
ENO3, ACTR2, PEPD, TMEM145, COXFA4L3, PAG1, ISOC2, DELE1, CACNA1D, CC2D1B, KAT5, VSIR, HDAC10, BECN1, SAMD10, INSIG1, GOLGA6A, RNF115, WDR81, MED23, MYADM, NCOA4, FDXR, MAN2A2, DEPDC5,
MFAP3L, MAPK12, TRIM62, TRAF3, INKA1, TBR1, CHST2, CBFB, TEX19, MAST3, MYO1F, FBXO24, GAK, GOLGA6C, PATL1, PROSER3, CHMP7, PRICKLE3, MSN, PCSK4, CBX8, FBXL9P, PTPN18, APOC2, NRL,
UNC13A, DPEP2, FSIP1, MGAT2, MAP3K8, HERC1, SYTL3, NFATC2, MYO15B, FCGR2A, ATXN7L1, MFNG, TRAFD1, ARL2BP, SLC26A1, NOMO3, TMEM154, MAP3K2, FUCA1, ALG13, STX3, FHL3, FLT3LG, FCGR2B, ADGRG5,
PTGDR2, CATSPER1, CNGA4, GPSM3, AMPD3, UBXN10, ZNF200, BCL2A1, CEL, MGAT1, CD2, MR1, TNIK, BCL2L2-PABPN1, ZNF175, HCST, BIN2, NT5M, SIGLEC6, KDM6A, SDSL, MCMBP, GRN, KL, TNFRSF14,
HLA-E, CDC40, EGR2, NPIPB15, MIIP, GAB3, NR4A2, GPR83, DUOX2, MKNK1, TRAPPC14, OAZ2, FRG2, PRSS36, RUNX1, MAPKBP1, ADGRE1, ARG2, RIC8A, PPP6R2, NPHS1, GCNT7, ATP8B3, PORCN, ATF6B,
BHLHE40, AMPD2, PLAT, YOD1, SH3BGRL3, TXK, SLX4, NLRP12, MAPRE3, SVOPL, MPG, GOLGA6D, CFL1, MPPE1, STX16-NPEPL1, STK17B, USP24, KCNC3, ITK, ZNF619, RAB37, CT45A2, CDKN2D, ZC3H11A, HELZ2,
RTN4RL2, IL3RA, GRIN2D, KCTD13, WAS, ATP6AP1, LPAR5, ZNF628, UNC13D, CGB2, TCIRG1, SLC2A9, GIT2, CLEC11A, CHPF2, NUDT14, IL2RB, DHRS4L2, GBGT1, DOK3, IL12A, GSR, ZNF513, CYTH1, SSTR2,
RAB33A, PTGES3L, OTOF, BLOC1S6, TEPSIN, SYNGAP1, CHRNA3, ITPR1, ANKDD1B, EFCAB8, IL12RB2, ATXN7, PLXNA4, DNAH10, IL4I1, KLHL35, BCAN, SH3BP1, STAM, NBEAL2, LPXN, PPM1N, C16orf86, ZUP1, COTL1,
PTPRJ, LIG3, HAVCR2, POGLUT2, DHDDS, RAB4B-EGLN2, RLIM, ZNF562, NXT2, PPARA, CDR2, CT45A6, P2RX4, RNF6, KCNE5, CACNG8, IFITM1, CKM, ALOX5, NSMAF, TMEM255B, NFKBIL1, CNR2, PROX2, INPP5D,
CMTM6, SPRED1, LYL1, ARPC3, CTSS, DUSP19, SLC6A13, RAPSN, RASGRP4, TWF2, KLF16, PIK3R5, APBA3, RABEP2, AAK1, TESPA1, FLCN, ZFAND4, IMPG2, ACSBG1, KCNH3, NCF2, POLE4, ZFP92, FKSG48,
CREG1, HOXB9, GNE, GM2A, ABHD17A, GATA2, STAT5A, ID2, STON2, BORCS7, CDK11A, BARX1, MIP, ACRBP, SELENOW, MAFG, FNDC10, CFAP61, MPP1, PRR14, NAIF1, TTLL3, ZFAND2B, RASAL3, MEIS2,
ABHD16A, EVL, IRAK4, LAIR1, PGGHG, R3HDM4, ZNF843, CD300C, NEURL1, HIPK1, UBE2F, HOXB4, NRCAM, RAD9A, KRABD5, SLCO2B1, VPS8, SLC66A2, RAC2, SLC4A8, LDHAL6A, LIMK1, CCDC136, TMSB4X, ARHGEF39,
ADI1, RHEX, TRIM67, ELMOD3, CTDNEP1, SMPD3, FKBP6, GPR137B, ZNF600, CHGA, WBP2, PPP1R3D, KATNB1, CCDC97, RPS6KL1, ZSWIM8, SORD, RALB, SSC5D, ABHD2, SLC25A20, HRH4, KAT2B, SLC25A35, TBX19,
ZMYM6, PSAP, C14orf119, ASAH1, KLK1, LYG1, CD63, CT45A1, PMP22, LDHD, INCA1, CELF2, ADAM10, TOR4A, ELF4, TEX30, DOK2, RAB44, CHKB-CPT1B, SLC40A1, MCF2, FITM1, SYTL4, LCP2, IDUA,
ALKBH6, FBXO33, ITGA8, PPP1R18, TMED1, DENND1C, FBXL19, SLCO3A1, DNM2, NCKAP5L, PDE1C, TBK1, CLEC4A, MNT, RESF1, MTURN, SAP25, SH3KBP1, ADSS1, CYP2E1, TOMM40L, DCP1A, ECM1, QRICH1, TEN1,
SMARCA2, ARL5C, PRKCA, PELI2, LANCL3, SH2D3C, ARPC4, LMTK3, TRPM4, MGAT3, STRIP2, POFUT4, ZBTB42, MPV17L, RASL10A, IL10RB, DNAJB12, IFITM2, CES4A, NCOA1, ARMH1, OXER1, SLC11A1, KCNQ1, SCN4B,
AKNA, PIKFYVE, FGD3, TESC, ETV6, SDCBP, USP20, NFE2, TGFBR1, LMOD3, NDRG2, ASIC1, CNTROB, KDM5C, ZRSR2, ESRRB, CSF2RA, CALM3, DPP3, UPK1A, EMILIN2, PAPSS1, MAOA, CCDC17, CBL,
TNIP1, TMF1, CT45A5, TRAPPC1, SLC38A10, C1orf216, SIGLEC10, MEIS3, BLOC1S3, SSBP4, CXorf38, RUSC2, SLC8A2, FNTB, ACTB, EMC10, ZFYVE28, RARA, CGB1, LRRC56, RFXANK, ADGRL1, UAP1L1, G6PD, FNDC3B,
PPP1R3B, FST, PRR12, PPP1R12C, VMA22, B3GALT4, OSTM1, MRPL41, DCAF15, IL16, DCAF11, PHKA2, NCF4, NFATC2IP, DGKQ, ARHGAP6, TNNI3, CCM2, ZNF710, CBX7, CYP1A1, GFRA2, PDE1B, MAK, TMEM127,
PCGF5, GLUL, MTSS1, ZNF559-ZNF177, DOCK3, PNMA5, CST7, DYNLT2, TGOLN2, GAS7, PIP5K1C, NR5A2, NUDT17, ZBTB44, WDR77, PIH1D1, SFXN3, PRR14L, GMFG, TSEN54, PP13439, IREB2, SCARF1, POLD4, HEXD,
DDOST, CFP, SLC36A1, ETV2, AIF1, NPC2, LST1, MEI1, VPS37B, VAT1, ADPRH, TMEM217, GLYR1, CFAP161, ROBO3, EVI2B, VCX3A, PCP2, LARP7, RHOH, ORAI1, C1orf162, BIVM-ERCC5, WBP1L, ARHGAP30,
ACER3, NFKB1, DIRAS1, PDLIM2, CREBRF, CES2, MAP3K11, PLEKHO1, TESMIN, ZNF808, ZNF747, LRP5L, GJD3, GPAT3, NOVA2, B9D2, PTGES3L-AARSD1, TYROBP, GNAI2, KLHL28, ZFP1, POU6F1, CCDC186, CRTC1, TAOK2,
RNPEP, VPS18, BTG2, ARMH3, AGAP2, VIPAS39, UBALD2, EPX, HK2, GPRC5C, P2RX1, ANKRD27, C5AR1, CCL4L2, PLD1, PYCR2, PTPN7, RASA2, SLC2A14, TTC19, HOXA1, ATP2A3, CORO1A, SELPLG, ITGA11,
ING2, PARVB, TDRD7, TXNDC2, GFI1, DUS3L, C1D, TYK2, NOTCH4, VRK3, RICTOR, ARMH4, ZNF846, NDOR1, CPT1B, ADAM11, ABCC1, RASSF1, ARHGEF40, INPPL1, FCGR1A, RAB2B, VWA5A, CERCAM, PER1,
FAN1, PBXIP1, SLC8B1, WDR1, IL4R, OSBP, ZFX, DCLRE1C, FRMD8, GPBAR1, CDRT15, ADAT3

Low expression (1036):
FLRT1, NT5DC1, RWDD2B, CASD1, TTC21B, RMDN1, CDHR2, HDAC7, TCEA3, OCRL, B4GALT2, DHRS7, USP13, OSBPL7, ATPAF1, TMTC4, TOM1L1, EIF2AK2, HINT1, PEX12, IQGAP3, PHF10, WDR31, C2CD2, MTFMT,
HEBP2, QDPR, MTHFS, CXXC5, SLC35A3, DYNLT2B, SSX2IP, ATRX, SMIM30, PKP4, PPP1CB, ZSCAN21, ZNF721, MAML2, E2F5, WDR27, DUS4L, RIDA, CLIC4, EML6, ISG20, TBC1D2B, PPA2, RAB23, DNAAF10,
ZNF253, NR1H3, C5orf34, MARCKSL1, TYSND1, YBEY, UBE2V2, FNDC3A, SUV39H1, FLOT2, SMIM13, CUX1, FGD6, KLHL7, LCA5L, MECR, ABL2, PIK3R4, TAF1A, MCM8, PKN2, VPS54, AKAP19, CCDC138, PRKAB2,
TTC8, CPS1, ATP5PD, LANCL1, IDH3B, PARPBP, ASB13, SMYD2, MYO1B, LARS2, LINC01465, ERGIC1, ADAM22, IPO11, PRR4, MTHFD1L, HIVEP2, LRRC40, MCUB, ALG14, MNAT1, PHLPP1, ADPRS, PEX10, JMJD1C,
PRDX6, CDH24, DHRS11, DUSP12, MALSU1, SOAT1, MORF4L2, GLG1, CTNNAL1, BBOF1, NPDC1, UCK2, HIVEP1, TSPYL1, MICAL1, SENP2, ATXN7L3B, ATAD1, PRKCI, PEBP1, TICAM2, ARHGAP12, KCTD3, TCEAL9, ZNF22-AS1,
SYTL1, MARVELD1, SLC22A4, CTPS2, WWC1, CYP2U1, SKIDA1, CD274, VGLL3, GRAMD1B, SERPINB9, H1-10, IMMP2L, PRKRA, ATR, GPAM, C11orf65, RERE, SNAP47, SENP8, SLC25A15, ZNF133, CETN2, REXO2, ACACA,
TRIP13, TMEM116, GRSF1, FDX2, NADK2, DENND1A, HADH, RBM15B, MPZL1, PARP8, GKAP1, COMMD2, DHTKD1, FASN, RP9, PARD3, STK35, HGSNAT, RPA3, ALDH6A1, NTAN1, TATDN1, RWDD3, ZNF223, SGMS2,
GSPT1, NUCKS1, NR1D2, ORC3, NDUFAF2, TDRKH, MICOS10, CHAC1, TTC23, PTCD2, PXMP2, NFS1, ERCC8, NUP37, KIF9, GNB1L, FAHD2A, RPL26L1, BOLA3, TYRO3, ID3, USP54, PKIG, MZT2A, REEP3,
AIG1, DENND2B, PHGDH, CPNE3, TMEM253, DST, VWA8, MME, HHIPL2, AGBL3, POPDC3, RHOV, GNG11, GNG13, NUDT12, SMO, MFAP2, XKR8, ARHGEF5, TUBA3D, PGCKA1, CGNL1, NYNRIN, LTK, ASB9,
PROZ, PDIA5, ACTR3B, CPNE2, MTX2, PCBD2, FGD4, DHRS13, APOM, PGM1, SLC38A1, NGRN, PUS7, FBXW9, LARP1B, PINX1, KHDC1, RTN4, METAP1D, GET1, GPN1, SAMD13, MRPL9, AKAP6, COPS8,
MRPL58, POC1A, MRPL36, IFT52, SLC39A10, NANOS1, SIK1, RNF7, DNAI4, PGRMC1, COX11, ADISSP, CSNK2A3, TLCD1, ECI1, USP53, WDR6, GDF9, EYS, FKBP4, ROMO1, SPACA9, DPY30, TRMT6, TMEM8B,
CAND2, SMIM19, DENND5B, TMEM38A, TRAPPC2L, SORBS3, ZNF691, TIPIN, C1orf198, BBS9, ORC4, SELENOI, MRFAP1, SUPT3H, ZCCHC17, ZBED5, CIDEB, EMC8, KNOP1, C9orf43, SPATA7, BPHL, ERI3, FBXO6, ZBTB8A,
ZZZ3, HYPK, FBXO31, SSBP1, MREG, FNDC5, KANK1, KYAT1, IQCK, ZNF493, MRPS26, KMT5A, RIOX2, NDUFS1, ORC5, DOCK4, DPM1, EIF2B4, NANP, RBKS, IL27RA, SLC38A5, RUFY3, ADGRA3, IVNS1ABP,
ADGRA2, RASSF8, RAB28, GTF2H5, DHX40, ENTPD1, FCHSD2, GIN1, CHCHD6, NUDCD3, XPNPEP3, HIBADH, RBM4, RMND1, UQCC3, JDP2, TARS3, IRS1, RPS17, NUBPL, TMEM18, SPATA17, QPCT, SH2D4A, EHF,
ARHGAP24, ROR1, ACKR3, ZNF732, ZNF737, GRIP1, HRK, CLTRN, PLCB4, TMEM47, APPL2, IFT56, PIGU, ZNF623, ROM1, KYAT3, YAE1, FARSB, MANBAL, CALHM2, TMEM203, ENAH, PLXNA1, C1orf56, FRK,
SRD5A1, B3GNT1, ANXA7, DET1, PGM3, MRPL55, TMEM237, KCNIP4, PSMF1, KIF1B, TMEM230, UTRN, GNAS, RIMBP3B, PSMB7, DPY19L4, ACP6, FUBP1, RFX7, NFKBIZ, ERBB3, ZNG1F, DHCR7, CSNK2A1, TMEM131L,
ASS1, CAMK2D, MMAB, PRDX2, AKR7A2, MPI, MRPL39, METTL15, ADK, PRKACB, POLR2F, PABPC1L, CDCA7L, WASL, ARRDC3, GJC2, AMER1, IFRD1, MIPEP, NOP56, STX17, RTKN, NPR2, RFC2, NDRG4,
CLMN, ASAP1, KLF3, CDK14, PARP2, NLN, TRMT11, ZNF343, PHB1, CLDN12, MRPL24, TSEN2, PIEZO1, RCN2, PALS2, COPZ1, LAMB2, TUBGCP5, C16orf95, HGH1, IMPDH1, ESF1, AFG2B, MTARC1, CLMP,
KCNJ5-AS1, PLAC1, SLC4A4, ABCB4, OCIAD2, GXYLT2, DNAH7, RARRES2, LRRIQ1, SH3RF2, FSCN3, RGL3, SLC16A7, C5orf63, CHADL, PRTFDC1, TXNRD3, RNF150, ANGPT1, TAS2R31, KLF15, GRB7, DLEU7, FBXO10, COG4,
COA1, PYCR3, FAF2, DEPDC1, CERK, TMCC1, SLC15A4, HSF2BP, EXOSC7, CNOT12, FADS1, MMACHC, APBB2, B3GALNT2, CDNF, BCAR3, TNS3, OLA1, CINP, VKORC1L1, ZFP64, HAUS5, MKKS, FMR1, SH3D19,
RUVBL1, DIPK1A, SPRY1, ZNG1E, GALK2, PROCA1, MIB1, NT5C3B, ARIH1, MATN2, ENC1, NDUFAF5, SLC10A5, DCAF10, MTHFSD, TSPAN3, TLN2, RGPD1, SMURF2, MACROD1, PHAX, MIOS, PBLD, CSE1L, PDCD5,
PARS2, POLR2I, SNX18, AIDA, SPTSSA, MRPS33, TCTN1, SSPN, LSM4, CBY1, CCNC, EGLN1, AMDHD1, NIF3L1, GALM, ANKRD26, NSFL1C, CSTF3, RSPH9, SNAPIN, COQ3, LNX1, PSMA2, PEG10, EPHB4,
SKP2, TAS2R14, ABCD3, PLCG1, UBXN2A, LRRC7, SOX12, KAT6B, C1orf74, BOD1, PANK1, TBC1D4, SURF2, PXYLP1, GPHRB, AGBL5, METTL2B, NT5DC3, NME1, SPEF1, ARHGAP42, CLMB, MATN3, BANK1, STEAP2,
COPZ2, B3GALT5, CNTNAP3B, PDE6G, AXDND1, TBX3, WIPF3, LY6K, ANO1, RIPK4, NSDHL, YWHAQ, EPHX1, NIPSNAP1, RGPD2, BET1, GTF2H2, ARHGEF28, DNAJB4, POGLUT3, SEPHS1, PPIL1, NARS2, PLS1, TANC2,
RBMS1, C15orf40, SLC19A1, DIABLO, DBT, CMBL, METTL2A, ZNF436-AS1, TMEM42, PLA2G12A, PGBD1, PXN, PARG, LARP1, RALGPS2, DPCD, PTS, MRTO4, STRAP, TMEM221, TBCE, RPL13, FNBP1L, TMEM209, ARMC2,
PSMD5, B3GNT9, NACA2, SLC35E3, MTSS2, DHX35, GSDMB, FBXO36, TCAP, ATXN10, KDSR, ALPK2, CHCHD3, ZNF395, CHKA, POLD2, HACD3, FAM86B2, MORN1, KBTBD4, LHFPL2, PGRMC2, PFDN1, FADS3, RPL24,
MAN2C1, AKR7A3, PAICS, GNAI3, FKTN, CDK5RAP1, ATRN, FAM156A, WDR19, RAVER2, PHKA1, AMACR, RIMBP3, UBC, ANKH, GATB, KDM4D, ABLIM1, PCID2, MAT2B, ACBD6, SBDS, H1-0, C14orf39, NAGS,
CEP89, DHX57, TOMM5, IER5L, KALRN, MRPS18A, ZNF827, GINS2, GIT1, CSRP1, ADAM15, JMJD4, NMRK1, CDH1, GCNT4, LRRC4, CCDC3, MCIDAS, SLCO5A1, ANKRD1, USH2A, SNAI2, RYR2, GRPR, ADH6,
TNFSF12, TINAGL1, PPARGC1A, SLC16A14, CAMKV, HNF4G, PTPRR, SECTM1, IFNLR1, FAM186A, ZNF860, RBMS3, RUBCNL, PRKAA2, SLC16A1, ZBTB21, PRNP, HSPD1, VXN, MRPL22, GTPBP10, MRPS9, NME1-NME2, MVK, ZRANB3,
TRMT61B, HIBCH, ATP6V1G2-DDX39B, METTL18, PCNA, TBL1XR1, MFHAS1, PSKH1, EMC4, PRXL2B, WASHC3, BCAS2, RUFY2, NDUFS5, HIVEP3, NFIB, NEURL2, TOMM20, MBLAC2, TTC13, OPN1SW, CDADC1, MMP11, RBBP9, CDC25C,
HDAC9, BCKDHB, SGCE, AP1S3, GADD45A, EHHADH, XTBD1, WDR91, NREP, MRPL1, FAM86B1, RNF168, SLC23A2, RPRD1B, SMAD3, NBPF8, PFDN4, IMPA2, GDE1, RAB34, PRKAR1B, CHST7, USP10, FCSK, ERBB2,
FBLIM1, FH, TMEM258, EIF4H, CDK6, KCNAB1, SCHIP1, TMEM14C, RGPD4, TEX9, FKBP1C, EIF2S2, COX4I1, CHLSN, GFPT1, ANAPC13, CDPF1, BCL6, DHFR, MED9, RPL5, EDC3, RANBP2, DONSON, MAP3K6,
MRPS6, TRPC1, CC2D2A, KIF20A, UAP1, KLHDC2, MTCH1, CCDC149, VAV2, PTPRA, COBLL1, GINM1, EBNA1BP2, APOO, ACSL3, MAP3K5, TNRC6A, ZRANB1, HOMER3, IMPDH2, TUBA1A, MACF1, GALE, CDR2L, HRAS,
TMEM243, AASDH, NUP155, WIPI2, TMC7, NDUFAF8, LRRC41, RBCK1, NIP7, TMSB10, CRIM1, ZFP62, GSAP, NSMCE2, ZNF112, ABLIM2, PCDH18, RRH, TTC9B, CAGE1, TMEM204, FOXP2, ELN, PDGFRL, PRRX1,
KCNJ15, IGSF11, SCAND3, GALNT13, DNAH5, MEIG1, TENM2, NRXN3, TAS2R19, FAXC, KCNIP3, B3GALNT1, HAS2, MID2, GFRA3, CAPN14, SERTAD4, DISP3, LRRN4CL, HEYL, HMGB3, MPP7, F8A1, SLC38A9, MRPL47,
EML5, SLC25A37, COPS9, DAP, ENO1, CDC42EP3, NUP160, SERPINE2, TTL, NPHP1, CTNNBIP1, GNPAT, TFAP4, ALDH7A1, ASTE1, DNTTIP2, ECT2, ZNF425, MRPL30, RPS15A, THAP4, RAC1, FXR1, STRBP, HEBP1,
SOD2, UBOX5, MRPL10, ALKBH1, LRP11, ARPC1A, NEO1, GPNMB, PAX8, SNRPB, SND1, SYNE2, NME7, PDAP1, CFL2, ZNG1B, ZNRF3, NUDT6, RAB1A, SDC1, MVD, CCDC34, ZNF749, THBS2, DAB2IP,
SWI5, JPT2, NFKBIA, RAD23B, ANK3, GSTCD, MAGT1, CDC6, ECE1, NOC3L, GNG5, ACTN1, BTG1, CISD1, RGPD3, PRMT3, TIGAR, TAF9B, FDPS, UBE2D2, COQ4, MKRN2, PRDX4, NUP107, ADH5,
LRRC23, ACP1, C19orf73, GPHRA, SAMHD1, HARS1, CRADD, ZNF3, BTBD3, GMNN, NEMP2, RIMBP3C, MZT2B, MSH2, IL17RC, ACAD9, NDUFC2, SLC49A4, AMOTL1, MRPS18B, TES, C12orf60, RIMOC1, PRG4, SFXN2,
MRPL2, MMD, KCNAB2, DIXDC1, GPR19, RPS16, CDC34, CSGALNACT1, PAAF1, ENOSF1, LNP1, NEDD4, DGCR6, KANSL3, JADE2, NDUFB6, KRCC1, NKIRAS2, DPH5, WWOX, NEDD9, GJC3, ALOXE3, CYS1, PHYHIP,
RNLS, EFCAB6, TPRG1, FNDC8, KCNJ13, RTN4RL1, TMEM156, NUP62CL, PSD2, CYGB, ZNF486, SGCD, VEGFC, ABCA4, SLC44A5, PRLR, ARSJ, CFAP92, TNFSF15, PDIA2, ADAMTS2, ERBB4, CLDN3, FIGN, THSD7A,
BEST4, CC2D2B, ZNF229, CACNG4, DENND2A, VIRMA, CCDC152, FGD1, PGAP4, SLIRP, ALKBH2
